steroid 7-alpha-hydroxylase activity
Bos taurus, Gene Ontology annotations

Catalysis of the reaction: a steroid + AH2 + O2 = 7-alpha-hydroxysteroid + H2O.

Identifier: GO:0008387
Parent terms: is a steroid hydroxylase activity; is a oxidoreductase activity, acting on paired donors, with incorporation or reduction of molecular oxygen
Child terms with annotated genes: cholesterol 7-alpha-monooxygenase activity (1); 24S-hydroxycholesterol 7-alpha-hydroxylase activity (1); 25-hydroxycholesterol 7-alpha-hydroxylase activity (1)
Aspect: molecular function
Evidence codes: IEA electronic annotation

Genes annotated directly (1):
- CYP39A1 (cytochrome P450 family 39 subfamily A member 1): enables, IEA

Further genes annotated to more specific terms (2):
CYP7A1, CYP7B1
